microRNA set: PPP5D1
Species: Homo sapiens
Database: miEAA, miRTarBase mature

microRNAs (15):
hsa-miR-6890-3p hsa-miR-5000-5p hsa-miR-6715b-3p hsa-miR-2355-5p hsa-miR-4761-5p hsa-miR-1304-3p hsa-miR-6749-3p hsa-miR-1307-3p hsa-miR-6741-3p hsa-miR-5193 hsa-miR-4638-5p hsa-miR-4695-3p hsa-miR-4772-3p hsa-miR-1972 hsa-miR-660-3p
